HOXC6 (homeobox C6)
Homo sapiens, ChEA3 tissue library, endocrine glands

Content: genes co-expressed with the factor in samples of this tissue

Co-expressed genes (300):
AL365202.1, GRB14, RPL34P1, BIK, DAZL, TCEAL5, XAGE5, AC073900.4, RP11-346D6.4, AC092718.1, RP11-67P15.1, NDST4, CTNNA2, RP11-50D9.1, ZSCAN4, ATF4P3, CLPS, RPL21P119, C19orf38, WHR1B, KRT18P55, GCKR, RPL31P61, DRC12, CDHR2,
ST13P2, COX7A2L, CEP63, SEC11B, KLF17, LARS2, OR13I1P, MAGEH1, TEX14, MEIOB, ST13P18, UPF3B, RP11-458F8.3, EZHIP, RP11-350G24.2, PSMC1P11, SNAP91, APOOP5, ZSCAN5B, BLOC1S1, STRA8, RP11-726G23.12, CCL3L1, CTD-2132H18.5, SEPTIN10P1,
OTX2, RP1-321E8.5, NUCKS1P1, TRIM60P13, KRT18P46, SPANXN1, TLK2P1, OR2R1P, HMGB1P21, SLC25A14P1, KRT16P3, RP11-292B8.2, AC005255.5, TPTE2P3, KRT18P25, RPL17P44, ZNF723, KRT18P16, KRT18P65, AK4P6, CCL3, ACY3, AS3MT, ABHD10, RBM46,
RPL21P10, DENND10P1, ENO1P1, KRT18P38, THAP8, FABP5P11, MXRA5Y, MTND5P13, AC016712.2, PLEKHD1, CTH, RGR, NOP16, RP11-188I24.1, RP11-77H9.1, NLRP14, OSBPL5, RP11-123C21.2, CLDN18, FRG1GP, RP11-566K19.12, LGALS14, SMARCAL1, ZC2HC1B, CYCSP45,
RP11-1396O13.2, RP11-365F18.3, NDE1P2, IRX5, CCDC121, WASH7P, SIM2, SPINK2, THAP11, NKAIN3, KICS2, FUT6, RP1-273G13.1, RP11-254G11.1, CEP164, ZNF735, PKD2L2, AC138645.2, RP11-151F5.2, PAGR1, OR6K1P, REC8, ANP32BP1, ADGRD2, ATP6V0A4,
TMEM237, GRIN3B, FAM193A, GAPDHP32, SLC19A4P, NECAB1, PSMA8, SPATA3, KHDC3L, CLEC14A, UTF1, SPDL1, TAF12, EID1, GDPD5, VN1R1, YPEL1, MANEAL, RP11-543P15.1, RP5-1056L3.3, ITPRIPL1, MTND4P6, SLC51A, EHMT2, SHLD2P3,
USP32P2, FFAR1, RPS24P8, RPL7AP64, NOTO, RP11-617J18.1, RP11-312J18.5, DNAJB5P1, CLVS1, CACNA1D, KLHL32, ACADM, MTND4P13, NUDT18, MUC21, CNTN5, ANKRD30BP2, RPL23AP15, PDCD4, S100PBP, GPAT2, WDR93, MRPS22, CTD-2651B20.5, CHRNA3,
RPL12P13, DPY30, AC006116.27, CEP19, SV2C, HMGB1P46, HMGB1P5, NFATC2IP, NPY, STARD3, ZKSCAN1, ADAMTS7P4, SLC7A3, ZNF439, GSTA2, APOC4-APOC2, DNAH12, RNF7, IL1RAPL1, PRSS36, AC079834.1, SEMA4F, SLC9A7P1, SLC18B1, RP3-403A15.1,
FAM86KP, GSTA1, PAGE4, FKBP9P1, ANKRD19P, LSM3P5, BUB1B, B3GAT2, LIN28A, MON1A, SLC52A1, DAW1, ERVFRD-1, ANKRD18CP, CPM, AC005086.2, BTN2A3P, RP11-522B15.1, APOOL, SHLD2P1, CPEB3, LIN7B, OOEP, WHR1, FCRL1,
CARD10, RP11-44M6.3, ZMYND10, ACTMAP, FAM222A, AC091493.1, METTL15, EXOC1, STK33P1, COX6B2, CEACAM1, TMCO6, UBE2N, SLC12A5, HNF4A, NDUFB5, RPL13AP2, DDO, STMP1, GLRA3, IGSF5, ADAM5, TEX11, FAM120C, KCNH6,
RP1-34L19.1, GJA6P, AGFG2, PCDHGB6, ATP8B3, PLEKHA8P1, DEPDC4, BTBD7P1, TMEM17, MYO16, COX6C, LMOD3, APTX, SNRPG, CACFD1, NCALD, RP11-217O12.1, CFAP251, FDX1, C1QTNF2, UBTFL11, RAD9A, H2BC1, GPR83, SMARCD3,
RNF168, KCND1, TADA2A, SPATA4, TMPRSS12, KNL1, MTCO1P53, LCA5L, AK9, CCL3L3, ST8SIA1, NSG2, RP4-800G7.2, GPR21, SUFU, STK31, P2RX3, LYLDT1, SPATC1L, IFI27L1, RP11-364B14.3, AIPL1, TPH1, PDLIM2, ESRRB
